Organism: Homo sapiens
Source: Harmonizome dataset HuGE Navigator Gene-Phenotype Associations
Set type: phenotype
Association: gene-phenotype associations by automated GWAS curation
Measurement: genetic association by text-mining

Genes (32):
- CCR5 (C-C motif chemokine receptor 5)
- CD14 (CD14 molecule)
- CD28 (CD28 molecule)
- CD80 (CD80 molecule)
- CD86 (CD86 molecule)
- CTLA4 (cytotoxic T-lymphocyte associated protein 4)
- CXCL8 (C-X-C motif chemokine ligand 8)
- FCGR2A (Fc gamma receptor IIa)
- HLA-B (major histocompatibility complex, class I, B)
- IFNG (interferon gamma)
- IL10 (interleukin 10)
- IL12B (interleukin 12B)
- IL15 (interleukin 15)
- IL17A (interleukin 17A)
- IL18 (interleukin 18)
- IL1RN (interleukin 1 receptor antagonist)
- IL2 (interleukin 2)
- IL4 (interleukin 4)
- IL6 (interleukin 6)
- LMPH1B (Lymphedema, hereditary, IB)
- MBL2 (mannose binding lectin 2)
- NOS2 (nitric oxide synthase 2)
- PSMB8 (proteasome 20S subunit beta 8)
- PSMB9 (proteasome 20S subunit beta 9)
- PTPN22 (protein tyrosine phosphatase non-receptor type 22)
- SELL (selectin L)
- SLC11A1 (solute carrier family 11 member 1)
- TAP1 (transporter 1, ATP binding cassette subfamily B member)
- TAP2 (transporter 2, ATP binding cassette subfamily B member)
- TGFB1 (transforming growth factor beta 1)
- TLR4 (toll like receptor 4)
- TNF (tumor necrosis factor)

Gene list: Brucellosis
A primary bacterial infectious disease that is caused by the bacteria of the genus Brucella, when humans come in contact with contaminated animals or animal products or ingestion of infected food products. The disease has_symptom fever, has_symptom sweat, has_symptom headache, has_symptom back pain, has_symptom physical weakness, has_symptom joint pain and has_symptom fatigue. (Human Disease Ontology, DOID_11077)
